Organism: Danio rerio
Source: Alliance of Genome Resources disease annotations
Evidence codes: IEA electronic annotation

Associated genes (1):
- agk (acylglycerol kinase): implicated via orthology, IEA based on AGK (Hsa)

Disease: cataract 38
A cataract that has material basis in homozygous mutation in the AGK gene on chromosome 7q34.
Identifier: DOID:0110245
Synonyms: AGK-related disorder; AGK-related disorders; CATARACT, AUTOSOMAL RECESSIVE CONGENITAL 5; CATC5; CTRCT38
Parent terms: is a autosomal recessive disease; is a cataract
